# hsa-miR-10b

Organism: Homo sapiens
Source: miRecords validated targets

Validated targets (4):
- HOXD10 (homeobox D10): PMID 17898713
- KLF4 (KLF transcription factor 4): PMID 20075075
- SRSF1 (serine and arginine rich splicing factor 1): PMID 21118818
- TRA2B (transformer 2 beta homolog): PMID 21118818
